# PMC8299217-mmc2.xlsx-Early Resp FOXJ1 High Ciliated-Unnamed 6 FOXJ1

Organism: Homo sapiens
Source: Enrichr library Rummagene transcription factors
Set type: gene sets mined from supplementary tables of open-access papers
Resource: https://rummagene.com/

Genes (307):
CDC42EP4, BTNL9, CEP97, IER2, CDC42, UQCRB, FTO, CNDP2, OMG, HERC6, SKP1, COX7A2, PLAC8, ZNF561, SLC43A2, VAPA, BAG3, WFDC2, UQCRH, GSTA5, IFTAP, HSPE1, MTUS1, UQCRQ, ST6GAL1,
SLFN5, LAPTM4A, SERTAD1, PPP1R3C, ZNF266, TUBA1A, CIBAR2, ITM2B, UQCR11, COX5B, MX1, SMIM22, CTXN1, NDUFB4, HSP90B2P, MID1IP1, SRI, CFAP300, TUBB4B, LGALS3BP, MT1X, UQCR10, ARL6IP5, TMEM127, IFITM1,
ATF3, NR2F2, DBI, ABCA13, OXTR, TMEM50A, COXFA4, SOCS3, FXYD3, STOM, NOP56, IMPDH2, CEP126, TMEM94, BST2, TDRD1, IFITM2, NFKBIA, STEAP3, MUC16, TRA2B, PARP14, CHCHD2P9, CLCN3, CCNL1,
CES1P1, ATP5MG, HSPA5, PSMB3, FAU, CXCL17, BRD2, JUN, OMA1, TSPYL6, SMPD2, ERGIC3, SLC7A2, CEP41, IFIT1, RAB36, SNCAIP, ZNF562, ATP5F1E, LY6E, H2AX, COX6A1, RHOB, TOMM7, IFITM3,
HSPD1, BTF3, IFIT1B, CD81, ODC1, SLC23A1, CHCHD10, SNU13, NUFIP2, PLSCR1, TMEM14DP, LPAR3, RIBC2, UQCRHL, ATP5MC2, CSRNP1, SPA17, NFKBIZ, KLF2, QSOX1, YWHAE, CD74, FLNB, OSCP1, TSPAN3,
GPBP1, HSPBP1, TXNL1, ARPC4, ZMYND8, KLF10, IQANK1, MT2A, GNG5, TSTD1, CFAP74, TMEM14C, INSIG1, ARPC3, PSENEN, OST4, EPHX1, GSTA3, CTSH, SNW1, MUC15, HLA-DRA, ANXA11, EIF5AL1, NACA,
CFAP210, ATP5F1EP2, RYR3, RUNX1, MX2, COX8A, ENDOG, SCGB2A1, TMED2, ISCU, NUPR1, H3-5, QRICH1, COX5A, NAP1L1, TSPAN13, GRAMD2B, TNPO2, TLE5, KTN1, CALR, ACTB, GSTA2, ROMO1, AGR3,
EIF1, DDX24, S100A6, RETREG1, HINT1, GCC2, H1-2, GANAB, LRRC10B, ID2, SARAF, SRSF7, OAS2, PTGES3, ATP2A2, NFE2L2, NDUFS5, CES1, RBM43, SLIRP, FUS, HSPA1B, TFF3, TSPYL1, HDGF,
GNG5B, HMGCR, SFPQ, YWHAG, SERF2, CD99, HDLBP, OSBPL6, CLK1, MIDN, EMD, XAF1, COX7C, CFAP126, S100A11, UBL3, MORN2, MOK, TMEM14B, SLPI, IFI44L, CFAP36, UBALD2, PPP1CB, TUBA1B,
TRIM29, TMEM232, TOMT, CPEB4, GADD45B, JUND, EEF2, UNC93B1, H3-3A, CD164, DNAJB1, KLF6, F11R, ADGRF1, CHCHD2, NAA38, TMED10, NDUFB9, SYNGAP1, APOD, MIF, ID3, ISG15, ATP5MGL, TMEM14EP,
EGR1, GET1, IGFBP2, RNF11, CFAP276, HSP90B1, SRSF3, NDUFB1, NDUFA11, KDM2A, POLR2I, DYNLL1, PDIA3, POLR2L, JUNB, GOLM2, MPV17L, CDS1, TENT5A, DUSP18, DENND6B, HSPB1, DHCR24, TMEM258, IFI27L2,
TUSC3, DNAJB4, FTL, GSTA1, PLEKHS1, MCL1, EIF5A, ATP5MF, SRD5A2, IFI27, USP4, COX17, KIF9, PTMA, USF1, IFI27L1, TSPAN15, IER3, CFAP20, JTB, HSPH1, RTN3, COX7B, SCGB2A2, COX7A2P2,
LCN2, UBL5, DHRS9, LRTOMT, IER5, SYAP1, ATP5ME

Study: PMC8299217
